resistance to chemicals: decreased (penconazole)
Saccharomyces cerevisiae S288C, Saccharomyces Genome Database phenotype annotations

Parent terms: is a resistance to chemicals: decreased

Genes whose perturbation gives this phenotype (86):
- ADP1 (putative ATP-dependent permease ADP1): null, homozygous diploid, competitive growth, sensitive at the IC20 concentration of penconazole relative to wt PMID:32919014
- ALD3 (aldehyde dehydrogenase (NAD(+)) ALD3): null, homozygous diploid, competitive growth, sensitive at the IC10 concentration of penconazole relative to wt PMID:32919014
- ALG12 (dolichyl-P-Man:Man(7)GlcNAc(2)-PP-dolichol alpha-1,6-mannosyltransferase): null, homozygous diploid, competitive growth, sensitive at the IC50 concentration of penconazole relative to wt PMID:32919014
- APL4 (AP-1 complex subunit gamma): null, homozygous diploid, competitive growth, sensitive at the IC10 concentration of penconazole relative to wt PMID:32919014
- APM1 (Apm1p): null, homozygous diploid, competitive growth, sensitive at the IC10 concentration of penconazole relative to wt PMID:32919014
- APS1 (Aps1p): null, homozygous diploid, competitive growth, sensitive at the IC10 concentration of penconazole relative to wt PMID:32919014
- ARC18 (Arc18p): null, homozygous diploid, competitive growth, sensitive at the IC20 concentration of penconazole relative to wt PMID:32919014
- ARH1 (NADPH-adrenodoxin reductase): null, heterozygous diploid, competitive growth, sensitive at the IC20 concentration of penconazole relative to wt PMID:32919014
- ARO2 (bifunctional chorismate synthase/riboflavin reductase): null, homozygous diploid, competitive growth, sensitive at the IC10 concentration of penconazole relative to wt PMID:32919014
- BRO1 (Bro1p): null, homozygous diploid, competitive growth, sensitive at the IC20 concentration of penconazole relative to wt PMID:32919014
- BSC1 (Bsc1p): null, homozygous diploid, competitive growth, sensitive at the IC20 concentration of penconazole relative to wt PMID:32919014
- BUD9 (Bud9p): null, homozygous diploid, competitive growth, sensitive at the IC50 concentration of penconazole relative to wt PMID:32919014
- CDC5 (polo kinase CDC5): null, heterozygous diploid, competitive growth, sensitive at the IC10 concentration of penconazole relative to wt PMID:32919014
- CFT2 (cleavage polyadenylation factor subunit CFT2): null, heterozygous diploid, competitive growth, sensitive at the IC50 concentration of penconazole relative to wt PMID:32919014
- CNB1 (calcineurin regulatory subunit B): null, homozygous diploid, competitive growth, sensitive at the IC20 concentration of penconazole relative to wt PMID:32919014
- DOT1 (histone methyltransferase DOT1): null, homozygous diploid, competitive growth, sensitive at the IC20 concentration of penconazole relative to wt PMID:32919014
- DSE4 (endo-1,3(4)-beta-glucanase): null, homozygous diploid, competitive growth, sensitive at the IC20 concentration of penconazole relative to wt PMID:32919014
- EMC2 (Emc2p): null, homozygous diploid, competitive growth, sensitive at the IC10 concentration of penconazole relative to wt PMID:32919014
- END3 (End3p): null, homozygous diploid, competitive growth, sensitive at the IC10 concentration of penconazole relative to wt PMID:32919014
- FIG1 (Fig1p): null, homozygous diploid, competitive growth, sensitive at the IC20 concentration of penconazole relative to wt PMID:32919014
- HEH2 (Heh2p): null, homozygous diploid, competitive growth, sensitive at the IC20 concentration of penconazole relative to wt PMID:32919014
- HSF1 (stress-responsive transcription factor HSF1): null, heterozygous diploid, competitive growth, sensitive at the IC20 concentration of penconazole relative to wt PMID:32919014
- HTA2 (histone H2A): null, homozygous diploid, competitive growth, sensitive at the IC20 concentration of penconazole relative to wt PMID:32919014
- IMP21 (Imp21p): null, homozygous diploid, competitive growth, sensitive at the IC20 concentration of penconazole relative to wt PMID:32919014
- IPI1 (Ipi1p): null, heterozygous diploid, competitive growth, sensitive at the IC20 concentration of penconazole relative to wt PMID:32919014
- KGD1 (alpha-ketoglutarate dehydrogenase KGD1): null, homozygous diploid, competitive growth, sensitive at the IC20 concentration of penconazole relative to wt PMID:32919014
- KRE5 (Kre5p): null, heterozygous diploid, competitive growth, sensitive at the IC20 concentration of penconazole relative to wt PMID:32919014
- LAA2 (Laa2p): null, homozygous diploid, competitive growth, sensitive at the IC10 concentration of penconazole relative to wt PMID:32919014
- LSC1 (succinate--CoA ligase (GDP-forming) subunit alpha): null, homozygous diploid, competitive growth, sensitive at the IC20 concentration of penconazole relative to wt PMID:32919014
- LYS14 (Lys14p): null, homozygous diploid, competitive growth, sensitive at the IC20 concentration of penconazole relative to wt PMID:32919014
- MAE1 (malate dehydrogenase (oxaloacetate-decarboxylating)): null, homozygous diploid, competitive growth, sensitive at the IC20 concentration of penconazole relative to wt PMID:32919014
- MIL1 (Mil1p): null, homozygous diploid, competitive growth, sensitive at the IC20 concentration of penconazole relative to wt PMID:32919014
- MIP1 (DNA-directed DNA polymerase gamma MIP1): null, homozygous diploid, competitive growth, sensitive at the IC20 concentration of penconazole relative to wt PMID:32919014
- MKK2 (putative mitogen-activated protein kinase kinase MKK2): null, homozygous diploid, competitive growth, sensitive at the IC50 concentration of penconazole relative to wt PMID:32919014
- MLP1 (Mlp1p): null, homozygous diploid, competitive growth, sensitive at the IC20 concentration of penconazole relative to wt PMID:32919014
- MRP8 (Mrp8p): null, homozygous diploid, competitive growth, sensitive at the IC50 concentration of penconazole relative to wt PMID:32919014
- MRPL33 (mitochondrial 54S ribosomal protein uL30m MRPL33): null, homozygous diploid, competitive growth, sensitive at the IC10 concentration of penconazole relative to wt PMID:32919014
- MTC2 (Mtc2p): null, homozygous diploid, competitive growth, sensitive at the IC10 concentration of penconazole relative to wt PMID:32919014
- MTC4 (Mtc4p): null, homozygous diploid, competitive growth, sensitive at the IC10 concentration of penconazole relative to wt PMID:32919014
- MTC6 (Mtc6p): null, homozygous diploid, competitive growth, sensitive at the IC10 concentration of penconazole relative to wt PMID:32919014
- MTM1 (Mtm1p): null, homozygous diploid, competitive growth, sensitive at the IC20 concentration of penconazole relative to wt PMID:32919014
- NCB2 (negative cofactor 2 transcription regulator complex subunit NCB2): null, heterozygous diploid, competitive growth, sensitive at the IC10 concentration of penconazole relative to wt PMID:32919014
- NVJ3 (Nvj3p): null, homozygous diploid, competitive growth, sensitive at the IC50 concentration of penconazole relative to wt PMID:32919014
- OAF3 (Oaf3p): null, homozygous diploid, competitive growth, sensitive at the IC20 concentration of penconazole relative to wt PMID:32919014
- OAZ1 (Oaz1p): null, homozygous diploid, competitive growth, sensitive at the IC10 concentration of penconazole relative to wt PMID:32919014
- OSW2 (Osw2p): null, homozygous diploid, competitive growth, sensitive at the IC20 concentration of penconazole relative to wt PMID:32919014
- PAC2 (Pac2p): null, homozygous diploid, competitive growth, sensitive at the IC50 concentration of penconazole relative to wt PMID:32919014
- PBP4 (Pbp4p): null, homozygous diploid, competitive growth, sensitive at the IC20 concentration of penconazole relative to wt PMID:32919014
- PCD1 (8-oxo-dGTP diphosphatase): null, homozygous diploid, competitive growth, sensitive at the IC20 concentration of penconazole relative to wt PMID:32919014
- PDR5 (ATP-binding cassette multidrug transporter PDR5): null, homozygous diploid, competitive growth, sensitive at the IC10 concentration of penconazole relative to wt PMID:32919014
- PNG1 (peptide-N4-(N-acetyl-beta-glucosaminyl)asparagine amidase): null, homozygous diploid, competitive growth, sensitive at the IC20 concentration of penconazole relative to wt PMID:32919014
- PSY4 (Psy4p): null, homozygous diploid, competitive growth, sensitive at the IC50 concentration of penconazole relative to wt PMID:32919014
- RAD16 (DNA repair protein RAD16): null, homozygous diploid, competitive growth, sensitive at the IC10 concentration of penconazole relative to wt PMID:32919014
- RAD7 (UV-damaged DNA-binding protein RAD7): null, homozygous diploid, competitive growth, sensitive at the IC20 concentration of penconazole relative to wt PMID:32919014
- RCN1 (Rcn1p): null, homozygous diploid, competitive growth, sensitive at the IC10 concentration of penconazole relative to wt PMID:32919014
- RGP1 (Rgp1p): null, homozygous diploid, competitive growth, sensitive at the IC50 concentration of penconazole relative to wt PMID:32919014
- RML2 (mitochondrial 54S ribosomal protein uL2m RML2): null, homozygous diploid, competitive growth, sensitive at the IC20 concentration of penconazole relative to wt PMID:32919014
- RNY1 (ribonuclease T2): null, homozygous diploid, competitive growth, sensitive at the IC50 concentration of penconazole relative to wt PMID:32919014
- ROM1 (Rho family guanine nucleotide exchange factor ROM1): null, homozygous diploid, competitive growth, sensitive at the IC10 concentration of penconazole relative to wt PMID:32919014
- RPL34B (60S ribosomal protein eL34 RPL34B): null, homozygous diploid, competitive growth, sensitive at the IC10 concentration of penconazole relative to wt PMID:32919014
- RPL9A (60S ribosomal protein uL6 RPL9A): null, homozygous diploid, competitive growth, sensitive at the IC10 concentration of penconazole relative to wt PMID:32919014
- RSM24 (mitochondrial 37S ribosomal protein mS35 RSM24): null, homozygous diploid, competitive growth, sensitive at the IC20 concentration of penconazole relative to wt PMID:32919014
- SIP18 (Sip18p): null, homozygous diploid, competitive growth, sensitive at the IC10 concentration of penconazole relative to wt PMID:32919014
- SLM1 (phosphatidylinositol 4,5-bisphosphate-binding protein): null, homozygous diploid, competitive growth, sensitive at the IC10 concentration of penconazole relative to wt PMID:32919014
- SSK2 (mitogen-activated protein kinase kinase kinase SSK2): null, homozygous diploid, competitive growth, sensitive at the IC20 concentration of penconazole relative to wt PMID:32919014
- SVS1 (Svs1p): null, homozygous diploid, competitive growth, sensitive at the IC20 concentration of penconazole relative to wt PMID:32919014
- TCM62 (Tcm62p): null, homozygous diploid, competitive growth, sensitive at the IC20 concentration of penconazole relative to wt PMID:32919014
- TEX1 (Tex1p): null, homozygous diploid, competitive growth, sensitive at the IC20 concentration of penconazole relative to wt PMID:32919014
- TMS1 (Tms1p): null, homozygous diploid, competitive growth, sensitive at the IC50 concentration of penconazole relative to wt PMID:32919014
- TRP2 (anthranilate synthase TRP2): null, homozygous diploid, competitive growth, sensitive at the IC10 concentration of penconazole relative to wt PMID:32919014
- TRP3 (bifunctional anthranilate synthase/indole-3-glycerol-phosphate synthase): null, homozygous diploid, competitive growth, sensitive at the IC20 concentration of penconazole relative to wt PMID:32919014
- UTR1 (NADH/NAD(+) kinase): null, homozygous diploid, competitive growth, sensitive at the IC20 concentration of penconazole relative to wt PMID:32919014
- VEL1 (Vel1p): null, homozygous diploid, competitive growth, sensitive at the IC10 concentration of penconazole relative to wt PMID:32919014
- YBL083C: null, homozygous diploid, competitive growth, sensitive at the IC20 concentration of penconazole relative to wt PMID:32919014
- YDR169C-A (uncharacterized protein): null, homozygous diploid, competitive growth, sensitive at the IC20 concentration of penconazole relative to wt PMID:32919014
- YEL008W (uncharacterized protein): null, homozygous diploid, competitive growth, sensitive at the IC20 concentration of penconazole relative to wt PMID:32919014
- YER066C-A: null, homozygous diploid, competitive growth, sensitive at the IC10 concentration of penconazole relative to wt PMID:32919014
- YGL132W: null, homozygous diploid, competitive growth, sensitive at the IC10 concentration of penconazole relative to wt PMID:32919014
- YGL138C (uncharacterized protein): null, homozygous diploid, competitive growth, sensitive at the IC50 concentration of penconazole relative to wt PMID:32919014
- YGR069W: null, homozygous diploid, competitive growth, sensitive at the IC20 concentration of penconazole relative to wt PMID:32919014
- YKL096C-B (uncharacterized protein): null, homozygous diploid, competitive growth, sensitive at the IC10 concentration of penconazole relative to wt PMID:32919014
- YLR169W: null, homozygous diploid, competitive growth, sensitive at the IC10 concentration of penconazole relative to wt PMID:32919014
- YLR171W: null, homozygous diploid, competitive growth, sensitive at the IC20 concentration of penconazole relative to wt PMID:32919014
- YMR031W-A: null, homozygous diploid, competitive growth, sensitive at the IC20 concentration of penconazole relative to wt PMID:32919014
- YOR055W: null, homozygous diploid, competitive growth, sensitive at the IC50 concentration of penconazole relative to wt PMID:32919014
- YOR169C: null, heterozygous diploid, competitive growth, sensitive at the IC10 concentration of penconazole relative to wt PMID:32919014
